Organism: Homo sapiens
Source: Enrichr library PFOCR Pathways 2023
Set type: genes read from a pathway figure of a published paper
Resource: https://pfocr.wikipathways.org/

Genes (11):
C1R C1RA C1RB C1S C1S1 C1S2 C2 C3 C9 CRP ME2

Set: PMC1905066 F5
Study: PMC1905066
